Gene set: PMC10148153-mmc3.xlsx-trap UP BT474 JIMT1 pTyr-Unnamed 27
Species: Homo sapiens
Database: Enrichr library Rummagene signatures
Study: PMC10148153
Set type: gene sets mined from supplementary tables of open-access papers
Resource: https://rummagene.com/

Labelled up (304):
ABI1, ABL1, ABLIM1, ABLIM3, ABRAXAS2, ACER3, ACP1, ACTB, AFAP1, AFAP1L2, AKAP11, ALDOA, ANK3, ANKRD11, ANKRD17, ANXA2, ANXA2P2, ANXA5, ANXA6, AQP1, ARAP1, ARHGAP12, ARHGAP35, ARHGAP42, ARHGDIA,
ARHGDIB, ARHGEF11, ARID5B, ARMC2, ATAD2, ATP1A1, ATXN1, ATXN2, AVEN, BCAR1, BCLAF1, BCR, BRD2, CACNA1H, CALM2, CALU, CASKIN2, CAV2, CAVIN1, CBL, CBX1, CCDC6, CDK1, CDK12, CDK5,
CENPF, CEP170, CFHR1, CFHR2, CFL1, CHD3, CHGB, CILK1, CLDN3, CNGB3, CNN3, CNRIP1, CNTNAP2, COASY, CRK, CRKL, CRLF1, CRMP1, CSMD1, CSTB, CTNND1, CTPS2, DBI, DENND1B, DNAJC5,
DPYSL3, DSP, DYRK1A, DYRK2, EDC4, EEF1A1, EEF1A1P5, EFTUD2, EIF3L, EIF4EBP1, EIF5B, ENO1, EPHB4, ERBB2, EXOC5, FAM120A, FAM171A1, FBXW8, FCER1G, FGFR1, FGG, FLNA, FNBP1, FOXA2, FRA10AC1,
FRAS1, FRK, FYB1, FYN, G6PD, GAB1, GART, GGNBP2, GMDS, GPATCH1, GPRC5A, GSK3B, GTF2I, H2AX, HIPK1, HIPK3, HNRNPA1, HNRNPA1L2, HNRNPA1L3, HNRNPA2B1, HNRNPA3, HNRNPC, HNRNPCL1, HNRNPCL2, HNRNPCL4,
HSPH1, HUWE1, IBTK, INPPL1, IPO7, IQCJ-SCHIP1, IQGAP1, IQGAP3, IRF2BP1, ISOC1, ITGA3, ITSN2, KDM1A, KIAA1217, KNOP1, KRT19, KRT7, LACTBL1, LCP1, LDHA, LPP, LSM1, LTV1, LYN, LYST,
MAP1B, MAPK1, MAPK11, MAPK13, MAPK14, MAPK3, MAPK7, MAPK8, MAPK9, MATR3, MED27, METTL3, MIDEAS, MLPH, MPRIP, MSN, MTOR, MTSS1, MUC1, MYH10, MYH9, MYO5A, MYO5B, NACC1, NAP1L4,
NAXD, NCK1, NCK2, NECTIN1, NECTIN2, NFIB, NMT1, NNT, NUFIP2, OMD, PACSIN1, PALMD, PARD3, PBX2, PCBP1, PCM1, PDCD5, PDS5B, PEAK1, PECAM1, PFN1, PGAM1, PGAM4, PGK1, PHACTR4,
PHB1, PIK3R1, PKP2, PLEC, PLIN1, POLR2A, PRKACB, PRKCD, PRP4K, PRSS41, PSMC1, PTK2, PTPN11, PTPN6, PTPRF, PTPRO, PXN, RAB13, RABGEF1, RAPGEF1, RASA4, RASA4B, RB1, RBL2, RBM5,
RBM6, RIN1, RNF114, RPA1, RPS6KA1, RPSA, RPSA2, SAMD9L, SAMSN1, SCAMP4, SDCBP, SEC16A, SEPTIN4, SETX, SHC1, SKAP2, SLAMF1, SLAMF6, SLC2A4, SND1, SNRNP70, SPATA16, SPTBN1, SRC, SRP14,
SRRM2, SRSF11, SRSF9, SSBP3, SSRP1, STAT3, STAT5A, SULT1A1, SULT1A2, SULT1A3, SULT1A4, SYK, SYNE2, SYNPO, TAGLN, TASOR, TGFB1I1, THADA, TJP1, TJP2, TJP3, TLK1, TLN1, TMEM181, TMEM232,
TNK2, TNS1, TNS2, TNS3, TOMM34, TRIM24, TSG101, TUFT1, TYK2, UBR4, UNK, UPF1, USP3, USP6NL, VAV1, VCL, VIM, VTA1, VTN, WASL, WDFY1, WDR44, XIRP2, YWHAZ, ZC3H13,
ZC3H14, ZC3HAV1, ZHX2, ZNF704
